# PMC10140060-41598 2023 33277 MOESM1 ESM.doc-4-AKT1 AKT1

Organism: Homo sapiens
Source: Enrichr library Rummagene kinases
Set type: gene sets mined from supplementary tables of open-access papers
Resource: https://rummagene.com/

Genes (139):
- MEX3A (mex-3 RNA binding family member A)
- BMPER (BMP binding endothelial regulator)
- HS6ST2 (heparan sulfate 6-O-sulfotransferase 2)
- MYADM (myeloid associated differentiation marker)
- FASTKD5 (FASTK mitochondrial RNA regulator 5)
- DCAF4L2 (DDB1 and CUL4 associated factor 4 like 2)
- EFNA4 (ephrin A4)
- PGBD2 (piggyBac transposable element derived 2)
- ARAP1 (ArfGAP with RhoGAP domain, ankyrin repeat and PH domain 1)
- ASPH (aspartate beta-hydroxylase)
- REPS1 (RALBP1 associated Eps domain containing 1)
- UCP3 (uncoupling protein 3)
- IFIT1B (interferon induced protein with tetratricopeptide repeats 1B)
- TMEM207 (transmembrane protein 207)
- TBC1D19 (TBC1 domain family member 19)
- ADAM17 (ADAM metallopeptidase domain 17)
- RNASEH2C (ribonuclease H2 subunit C)
- COQ10B (coenzyme Q10B)
- TGFB1I1 (transforming growth factor beta 1 induced transcript 1)
- RAB11A (RAB11A, member RAS oncogene family)
- MAN1C1 (mannosidase alpha class 1C member 1)
- DCAF4 (DDB1 and CUL4 associated factor 4)
- QPCT (glutaminyl-peptide cyclotransferase)
- ACYP1 (acylphosphatase 1)
- RPS6KB2 (ribosomal protein S6 kinase B2)
- EFCAB7 (EF-hand calcium binding domain 7)
- MMS19 (MMS19 cytosolic iron-sulfur assembly component)
- EDRF1 (erythroid differentiation regulatory factor 1)
- JAK2 (Janus kinase 2)
- RANBP1 (RAN binding protein 1)
- PCSK4 (proprotein convertase subtilisin/kexin type 4)
- CLK3 (CDC like kinase 3)
- SLC19A2 (solute carrier family 19 member 2)
- DGCR6 (DiGeorge syndrome critical region gene 6)
- DYRK1A (dual specificity tyrosine phosphorylation regulated kinase 1A)
- CPLANE1 (ciliogenesis and planar polarity effector complex subunit 1)
- INF2 (inverted formin 2)
- TXNDC16 (thioredoxin domain containing 16)
- CDC42SE2 (CDC42 small effector 2)
- SYDE2 (synapse defective Rho GTPase homolog 2)
- PRDM10 (PR/SET domain 10)
- CSTF3 (cleavage stimulation factor subunit 3)
- HCCS (holocytochrome c synthase)
- ORMDL3 (ORMDL sphingolipid biosynthesis regulator 3)
- NT5C3A (5'-nucleotidase, cytosolic IIIA)
- CAPRIN1 (cell cycle associated protein 1)
- DSCAM (DS cell adhesion molecule)
- BRPF1 (bromodomain and PHD finger containing 1)
- RPAIN (RPA interacting protein)
- CCDC126 (coiled-coil domain containing 126)
- GLT8D2 (glycosyltransferase 8 domain containing 2)
- SMPDL3A (sphingomyelin phosphodiesterase acid like 3A)
- LRRC40 (leucine rich repeat containing 40)
- PJA1 (praja ring finger ubiquitin ligase 1)
- DGCR6L (DiGeorge syndrome critical region gene 6 like)
- RTKN (rhotekin)
- IMP3 (IMP U3 small nucleolar ribonucleoprotein 3)
- NDUFAF4 (NADH:ubiquinone oxidoreductase complex assembly factor 4)
- MBIP (MAP3K12 binding inhibitory protein 1)
- DGKI (diacylglycerol kinase iota)
- POMGNT1 (protein O-linked mannose N-acetylglucosaminyltransferase 1 (beta 1,2-))
- PLXND1 (plexin D1)
- NHLRC3 (NHL repeat containing 3)
- PPP4R4 (protein phosphatase 4 regulatory subunit 4)
- SRSF12 (serine and arginine rich splicing factor 12)
- FOSL2 (FOS like 2, AP-1 transcription factor subunit)
- LGMN (legumain)
- ZNF688 (zinc finger protein 688)
- RDH14 (retinol dehydrogenase 14)
- ACVR2A (activin A receptor type 2A)
- DFFA (DNA fragmentation factor subunit alpha)
- SGK3 (serum/glucocorticoid regulated kinase family member 3)
- SERPINB6 (serpin family B member 6)
- LZTS2 (leucine zipper tumor suppressor 2)
- MAT2B (methionine adenosyltransferase 2 non-catalytic beta subunit)
- URM1 (ubiquitin related modifier 1)
- UBE2F (ubiquitin conjugating enzyme E2 F (putative))
- IGDCC3 (immunoglobulin superfamily DCC subclass member 3)
- TRAPPC13 (trafficking protein particle complex subunit 13)
- SIGIRR (single Ig and TIR domain containing)
- OCRL (OCRL inositol polyphosphate-5-phosphatase)
- PDCD6IP (programmed cell death 6 interacting protein)
- GPR19 (G protein-coupled receptor 19)
- KLHL7 (kelch like family member 7)
- IFIT1 (interferon induced protein with tetratricopeptide repeats 1)
- FHL2 (four and a half LIM domains 2)
- SMAP1 (small ArfGAP 1)
- UBXN1 (UBX domain protein 1)
- VAMP4 (vesicle associated membrane protein 4)
- CKAP5 (cytoskeleton associated protein 5)
- DIS3L2 (DIS3 like 3'-5' exoribonuclease 2)
- ALX1 (ALX homeobox 1)
- DCAF11 (DDB1 and CUL4 associated factor 11)
- PIGB (phosphatidylinositol glycan anchor biosynthesis class B)
- EEF1E1 (eukaryotic translation elongation factor 1 epsilon 1)
- SNTG1 (syntrophin gamma 1)
- PSMA4 (proteasome 20S subunit alpha 4)
- MRPS21 (mitochondrial ribosomal protein S21)
- ZDHHC21 (zDHHC palmitoyltransferase 21)
- ARSK (arylsulfatase family member K)
- INTS13 (integrator complex subunit 13)
- NGLY1 (N-glycanase 1)
- PGBD1 (piggyBac transposable element derived 1)
- TBK1 (TANK binding kinase 1)
- UBE3C (ubiquitin protein ligase E3C)
- CLIP2 (CAP-Gly domain containing linker protein 2)
- TOX3 (TOX high mobility group box family member 3)
- GAS2L3 (growth arrest specific 2 like 3)
- RBM11 (RNA binding motif protein 11)
- DCAF4L1 (DDB1 and CUL4 associated factor 4 like 1)
- AKAP11 (A-kinase anchoring protein 11)
- TTC23 (tetratricopeptide repeat domain 23)
- HIVEP1 (HIVEP zinc finger 1)
- ORC4 (origin recognition complex subunit 4)
- DTX1 (deltex E3 ubiquitin ligase 1)
- MOV10 (Mov10 RNA helicase)
- COQ8B (coenzyme Q8B)
- PDCD2L (programmed cell death 2 like)
- PHF19 (PHD finger protein 19)
- MUTYH (mutY DNA glycosylase)
- ACSL4 (acyl-CoA synthetase long chain family member 4)
- ABRAXAS2 (abraxas 2, BRISC complex subunit)
- FAM53B (family with sequence similarity 53 member B)
- AVPR2 (arginine vasopressin receptor 2)
- CRACR2B (calcium release activated channel regulator 2B)
- C8orf44-SGK3 (C8orf44-SGK3 readthrough)
- TXN2 (thioredoxin 2)
- CTDSP1 (CTD small phosphatase 1)
- DHX37 (DEAH-box helicase 37)
- PIGN (phosphatidylinositol glycan anchor biosynthesis class N)
- CD151 (CD151 molecule (Raph blood group))
- EVI5L (ecotropic viral integration site 5 like)
- RAD51C (RAD51 paralog C)
- SEC24D (SEC24 homolog D, COPII component)
- JAGN1 (jagunal vesicle mediated transporter 1)
- ARL2BP (ARF like GTPase 2 binding protein)
- YTHDC2 (YTH N6-methyladenosine RNA binding protein C2)
- MTERF3 (mitochondrial transcription termination factor 3)
- LRP5 (LDL receptor related protein 5)

Study: PMC10140060
